# cephalic sheath cell

Organism: Caenorhabditis elegans
Source: WormBase anatomy annotations
Further genes annotated only to more specific terms: 747

sheath cell of the cephalic sensilla.

Genes expressed here (9):
- clh-1 (CBS domain-containing protein): WBPaper00060925
- fshr-1 (G-protein coupled receptors family 1 profile domain-containing protein): WBPaper00065640
- kcc-3 (Amino acid permease;Potassium/chloride cotransporter 3): WBPaper00048669 | enriched, WBPaper00037950
- msa-1 (uncharacterized protein): enriched, WBPaper00037950; WBPaper00061340
- nmgp-1 (Neuronal Membrane GlycoProtein): WBPaper00062210
- nrfl-1 (Na(+)/H(+) exchange regulatory cofactor-like protein nrfl-1): enriched, WBPaper00037950; WBPaper00061340
- pros-1 (Homeobox protein prospero homolog 1): WBPaper00049489 | enriched, WBPaper00061340
- rgba-1 (Defensin-like protein): WBPaper00053333
- sru-2 (Serpentine Receptor, class U): uncertain, WBPaper00053510

Genes expressed here: enriched, WBPaper00037950 (292):
aagr-4, acp-6, acs-19, alh-2, aqp-1, aqp-7, aqp-8, ari-1.4, arl-8, B0304.2, B0507.6, B0507.8, BE10.4, best-21, bltp-3B, bmy-1, C01G6.3, C05A9.2, C06E7.2, C08E8.10, C08F1.10, C11D2.4, C17H1.2, C18D11.6, C23G10.7,
C27B7.9, C29H12.2, C30F12.3, C35A5.3, C35B1.4, C35C5.9, C35D10.1, C36C5.12, C36C5.14, C36C5.15, C39D10.7, C44B7.5, C47E12.3, C48B6.10, C52E2.2, cav-1, cdc-25.1, cey-2, cgh-1, chil-7, chil-8, cit-1.2, cks-1, clec-140, clec-190,
clec-196, clec-88, clec-91, cnc-1, cnc-11, cnc-2, cnc-5, cnc-6, cnep-1, col-101, col-106, col-137, col-140, col-142, col-143, col-178, col-181, col-19, col-8, comt-5, cpsf-4, cri-2, ctsa-1.1, cyb-2.1, cyb-3,
D1054.10, D1081.6, D1086.10, D1086.3, D1086.6, D1086.9, ddn-1, dhs-31, djr-1.2, dohh-1, dpy-11, dpy-14, drd-50, drl-1, droe-8, dut-1, dvc-1, DY3.8, E02H1.1, E04F6.9, egg-1, egg-6, eif-3.I, elo-9, ent-5,
epic-1, era-1, etfr-1, exh-1, F02H6.3, F02H6.4, F07H5.7, F14H3.5, F14H3.6, F15E6.10, F18A1.7, F19C6.4, F20A1.6, F30A10.14, F31B9.3, F35B12.9, F35E12.10, F35F10.7, F38B2.4, F40A3.2, F42C5.3, F45D11.5, F46C8.1, F47B10.5, F49C12.12,
F52B5.2, F54E2.1, F55B12.10, F55G1.7, F56F11.4, F57B1.9, F57C2.4, F57G8.7, F58E2.2, far-3, fbxa-75, fbxb-40, fem-3, fipr-25, fipr-26, folt-2, gegf-1, gfat-2, glb-1, gln-5, glt-1, gly-8, gst-10, gst-28, gur-5,
gyg-2, H06A10.1, H29C22.1, haao-1, heh-1, hlh-17, hlh-32, hphd-1, hpo-9, hrg-7, hsp-12.6, hsp-16.21, hxk-1, idh-1, ima-1, irg-4, irg-5, K03D3.2, K04C1.5, K04F1.9, K09F6.10, K10C9.1, K11G9.5, K11H3.3, kca-1,
klc-1, lact-1, lmp-1, M162.5, M199.9, mek-1, mig-2, mom-2, mrpl-51, mrps-6, nas-11, nas-20, nhr-181, nlp-16, nlp-4, nlp-49, nssp-41, oac-39, oma-2, ooc-5, pals-28, pals-5, pals-9, pas-4, pcyt-1,
perm-4, pfd-5, pie-1, plk-3, pmk-1, pold-2, pos-1, psf-1, ptr-2, puf-5, pup-2, R05A10.1, R05D7.1, R07E3.7, R102.7, rab-6.1, rba-1, repo-1, rfl-1, rpia-1, scpl-3, sdn-1, sec-11, simr-1, skpo-1,
slc-25A18.2, snx-3, sod-5, spi-4, spig-20, srlf-10, srp-7, srv-36, str-85, T01C8.2, T01G5.7, T01H3.3, T02E9.5, T04G9.7, T05A7.7, T05B4.12, T09B4.5, T17A3.12, T20B12.7, T20D4.12, T21C9.13, T22D1.5, T23F2.4, T24D1.3, tag-340,
tbh-1, try-14, ttn-1, ttr-18, ttr-31, ttr-42, ttr-43, ttr-50, twk-5, txt-17, ubq-2, ule-3, ule-4, ule-5, unc-119, vha-4, vit-1, vit-3, vit-4, vit-5, vit-6, vpr-1, W04A4.2, W06A7.4, Y105C5B.20,
Y10G11A.1, Y41C4A.18, Y48G1C.12, Y49F6B.12, Y49G5A.1, Y50D4B.4, Y57G11B.5, Y6B3B.9, Y73B6BL.14, ykt-6, ZC155.4, zipt-1, ZK1053.4, ZK512.4, ZK632.4, ZK813.7, zmp-4

Genes expressed here: enriched, WBPaper00061340 (295):
ral-1, lim-7, cutl-24, F23F1.4, C02F12.8, elt-6, vab-3, hhat-2, ZK856.7, shn-1, C46H3.2, ztf-29, spi-1, Y71A12B.15, sax-3, txbp-3, sym-2, F15B9.11, kup-1, F13A2.10, Y43F4A.1, cutl-28, dep-1, aqp-2, set-15,
glam-5, spr-1, spp-24, nhr-11, idpp-15, D1046.16, nhr-154, C13G3.1, dis-3, F21G4.1, ras-1, ntl-2.2, cutl-29, nhr-221, inx-12, fhod-1, C33D9.13, zmp-5, lin-26, lpr-3, nhr-35, nhr-23, F49C5.12, C14H10.2, peb-1,
F35D2.3, F32D1.3, lin-33, mab-31, Y40A1A.3, C29E4.15, cutl-3, clc-2, hmbx-1, mls-2, C05D9.4, R07D5.2, col-98, fkb-7, tth-1, acl-11, K02E10.6, atn-1, ver-3, F48G7.4, ugt-50, R11G1.2, blmp-1, cutl-16, C07A9.13,
fbxb-7, scly-1, lpr-6, egl-38, hmr-1, ten-1, egl-26, T23B3.2, aat-3, Y105C5A.1268, lin-42, C09F12.2, cdh-3, zig-10, srlf-31, cal-5, lgl-1, C29F7.3, T01D3.3, T02G5.14, C34C12.6, T23F11.4, C47F8.1, sox-2, Y22D7AL.6,
nrf-6, hbl-1, K12G11.6, skat-1, bed-3, T07A5.1, M01H9.5, T02E1.8, ceh-8, C17G1.5, ptr-15, ced-6, mab-20, vav-1, lit-1, F21D5.9, magu-3, clc-8, dlg-1, clc-5, C32B5.6, sssh-1, Y50E8A.1, hot-6, C33D9.6,
T04F8.9, par-1, nssp-35, B0228.1, hst-3.1, F13E9.11, K08E5.5, nlg-1, clc-7, fkh-6, let-413, C05B5.4, aqp-6, T19A6.1, F21A3.3, cyp-33A1, C54D10.10, Y50D7A.10, cdh-1, B0395.3, C48B4.13, ceh-43, egl-18, bah-1, crb-1,
egl-1, Y52B11A.20, ZC449.5, srx-76, fbxb-101, F49F1.7, C07G1.15, gly-6, F48C5.2, cpg-20, ethe-1, mua-3, cepr-104.2, col-150, ptr-22, Y51A2A.16, rig-4, C24H10.3, aff-1, igcm-3, F59F5.7, hil-7, F36A2.10, nhr-25, ZC443.4,
inx-5, T10B10.8, ZK512.1, Y105E8A.1, T09B9.1, slt-1, hlh-16, C01G10.15, Y11D7A.3, gfi-2, nsy-4, clp-10, F59E11.7, gcy-22, vab-1, Y41D4A.3, hrg-1, lir-1, dpy-10, ptr-9, fbxb-2, kel-8, exc-7, uig-1, F53A2.1,
spig-17, prkl-1, F52C9.5, lron-11, R11G1.7, myrf-1, ceh-30, Y38H6A.5, C06E7.4, F56C4.1, set-20, W03G11.4, zig-8, cpn-1, bam-2, phlp-2, R05G6.10, dhs-27, cutl-21, fbxo-11.2, skr-21, fbxb-56, cutl-20, C32B5.18, gtnt-51,
Y110A2AL.4, chtl-1, unc-39, ifbp-1, flp-15, C01G10.4, unc-129, cyk-1, C14A4.13, F57F5.3, R09A8.5, ncx-3, magu-2, ceh-31, gpx-3, meg-4, F34H10.3, tol-1, wrk-1, ndg-4, inx-13, gadr-5, mes-1, clec-266, cutl-9,
nape-2, F58H1.5, fbxc-40, W04A8.4, Y37A1A.4, dap-1, C07A9.5, mdss-1, Y51A2D.21, mex-3, memo-1, gpx-5, pdi-2, C11H1.7, Y65A5A.1, R03H10.2, dre-1, ddo-3, lat-1, ugt-59, Y52B11A.12, F56C11.5, R12C12.5, W08A12.3, cutl-23,
igcm-1, T04G9.4, fah-1, gln-6, F59B2.8, skpo-3, F07C6.4, B0353.1, B0198.3, F53A10.2, par-3, mec-8, R05D3.9, kvs-2, cyp-43A1, T03D8.6, coh-1, chdp-1, magi-1, pac-1

Identifier: WBbt:0008406
Parent terms: is a neuronal sheath cell
Child terms with annotated genes: CEPshVR (792); CEPshVL (792); CEPshDR (792); CEPshDL (888)
